Gene list: DG(22:1n9/0:0/18:3n6)
Species: Homo sapiens
Database: Harmonizome dataset HMDB Metabolites of Enzymes
Link: http://www.hmdb.ca/metabolites/HMDB56254
Set type: metabolite
Association: protein-metabolite associations by manual literature curation
Measurement: association by literature curation

Genes (108):
AGK, AKAP13, ARAF, ARHGAP29, ARHGAP45, ARHGEF2, ARHGEF28, AWAT1, AWAT2, BRAF, CDC42BPA, CDC42BPB, CDC42BPG, CDIPT, CDS1, CDS2, CEL, CHPT1, CIT, DAGLA, DAGLB, DEF8, DGAT1, DGAT2, DGAT2L6,
DGKA, DGKB, DGKD, DGKE, DGKG, DGKH, DGKI, DGKK, DGKQ, GAL3ST1, GMIP, KSR1, KSR2, LIPC, LIPE, LIPF, LIPG, LPL, MOGAT1, MOGAT2, MOGAT3, MYO9B, PCYT1A, PGS1, PITPNM1,
PLCB1, PLCB2, PLCB3, PLCB4, PLCD1, PLCD3, PLCD4, PLCE1, PLCG1, PLCG2, PLCH1, PLCH2, PLCZ1, PLEKHM1, PLEKHM3, PLPP1, PLPP2, PLPP3, PNLIP, PNLIPRP1, PNLIPRP2, PNLIPRP3, PNPLA2, PNPLA3, PNPLA4,
PRKCA, PRKCB, PRKCD, PRKCE, PRKCG, PRKCH, PRKCI, PRKCQ, PRKCZ, PRKD1, PRKD2, PRKD3, RAF1, RAPGEF2, RASGRP1, RASGRP2, RASGRP4, RASSF1, ROCK1, ROCK2, SGMS1, SGMS2, SLC27A1, STAC3, TNS2,
TRPC3, TRPC6, TRPC7, UNC13A, UNC13B, UNC13C, VAV2, VAV3
